neonatal inflammatory skin and bowel disease 1
Rattus norvegicus, Rat Genome Database disease ontology annotations

An autoinflammatory disease that has material basis in homozygous mutation in the ADAM17 gene on chromosome 2p25.

Identifier: DOID:0061192
Synonyms: ADAM17-RELATED CONDITION; NISBD1
Parent terms: is a autosomal recessive disease; is a autoinflammatory disease; is a myocarditis; is a Neonatal Inflammatory Skin and Bowel Disease
Evidence codes: ISO sequence orthology

Genes annotated directly (1):
- Adam17 (ADAM metallopeptidase domain 17): ISO from OMIM; ISO from ClinVar PMID:16199547
